# male germline ring canal

Organism: Drosophila melanogaster
Source: Gene Ontology annotations
Aspect: cellular component
Evidence codes: IDA direct assay

An intercellular bridge that connects the germline cells of a male cyst.

Genes annotated directly (5):
- dock (dreadlocks): located in, IDA PMID:23562806
- nesd (nessun dorma): located in, IDA PMID:21187330
- pav (pavarotti): located in, IDA PMID:9813088
- scra (scraps): located in, IDA PMID:20237160
- sktl (skittles): located in, IDA PMID:20237161

Identifier: GO:0035323
Parent terms: is a germline ring canal
